# MP_ABNORMAL_OSTEOCYTE_PHYSIOLOGY

Organism: Mus musculus
Source: MSigDB 2026.2.Mm, Mammalian Phenotype Ontology

any functional anomaly of a mature osteoblast that has become embedded in the bone matrix (osteoid) in a small cavity called lacuna and that extends cytoplasmic (dendritic) processes away from the cell body toward other osteocytes and neighboring cells in small channels called canaliculi

Members (5):
Pth Col1a1 Pthlh Csf1 Sost

Exact source: MP:0030477
